Gene list: COMMD7
Species: Homo sapiens
Database: Harmonizome dataset Pathway Commons Protein-Protein Interactions
Description: COMM domain containing 7.  (NCBI Entrez Gene Database, 149951)
Link: http://www.ncbi.nlm.nih.gov/gene/149951
Set type: interacting protein
Association: protein-protein associations from low-throughput or high-throughput protein-protein interaction data
Measurement: association by data aggregation

Genes (7):
- COMMD1 (copper metabolism domain containing 1)
- COMMD10 (COMM domain containing 10)
- COMMD8 (COMM domain containing 8)
- COMMD9 (COMM domain containing 9)
- NFKB1 (nuclear factor kappa B subunit 1)
- RELA (RELA proto-oncogene, NF-kB subunit)
- UBC (ubiquitin C)
